amelogenesis imperfecta type 1C
Homo sapiens, Rat Genome Database disease ontology annotations

An amelogenesis imperfecta that has material basis in homozygous mutation in the enamelin gene (ENAM).

Identifier: DOID:0110056
Synonyms: AI1C; Amelogenesis Imperfecta, Local Hypoplastic Type, Autosomal Recessive; amelogenesis imperfecta type IC; hypoplastic amelogenesis imperfecta, with or without openbite malocclusion, autosomal recessive
Parent terms: is a autosomal recessive disease; is a amelogenesis imperfecta
Evidence codes: EXP inferred from experiment; IAGP association of genotype and phenotype

Genes annotated directly (1):
- ENAM (enamelin): EXP from CTD; IAGP from ClinVar; IAGP from OMIM; 2 more
